Congenital myasthenic syndrome due to acetylcholine receptor clustering defect
Homo sapiens, Orphanet rare diseases and associated genes

Identifier: ORPHA:719880
Parent terms: is a Postsynaptic congenital myasthenic syndrome

Associated genes (3):
- AK9 (adenylate kinase 9): disease-causing germline mutation(s), PMID:27966543
- CHRND (cholinergic receptor nicotinic delta subunit): disease-causing germline mutation(s), PMID:16916845
- RAPSN (receptor associated protein of the synapse): disease-causing germline mutation(s), PMID:20301347
